Organism: Drosophila melanogaster
Source: Alliance of Genome Resources curated wild-type expression

Genes expressed here (16):
- aos (argos): (pupal stage P6, in situ reporter) PMID:10952893
- arm (armadillo): (third instar larval stage, immunohistochemistry) PMID:17888420
- Delta (delta): (prepupal stage P3, immunohistochemistry) PMID:8330521
- dpp (decapentaplegic): (pupal stage, in situ reporter) PMID:15704110
- dpy (dumpy): (pupal stage P5, in situ reporter) PMID:26190146
- ds (dachsous): (pupal stage P5, in situ reporter) PMID:21379328
- Gr28a (Gustatory receptor 28a): (adult stage, in situ reporter) PMID:18067151
- Gr28b (Gustatory receptor 28b): (adult stage, in situ reporter) PMID:18067151; (adult stage, in situ reporter) PMID:23925112
- nan (nanchung): (adult stage, in situ reporter) PMID:19874792
- nocte (no circadian temperature entrainment): (adult stage, in situ reporter) PMID:19874792
- per (period): (adult stage, in situ reporter) PMID:19874792
- rho (rhomboid): (larval stage, RNA in situ) PMID:8504935; (pupal stage, RNA in situ) PMID:8504935; 1 more
- rl (rolled): (third instar larval stage, immunohistochemistry) PMID:17888420
- shg (shotgun): (third instar larval stage, immunohistochemistry) PMID:17888420
- smid (smallminded): (adult stage, in situ reporter) PMID:8788252
- Ten-m (Tenascin major): (wandering third instar larval stage, immunohistochemistry) PMID:9142491

Further genes annotated to more specific terms (1):
neur

Structure: wing vein L3
The third most anterior longitudinal vein of the wing blade.
Identifier: FBbt:00004761
Synonyms: fused fourth and fifth branches of radius; radius 4+5; wing veins R4+5
Parent terms: is a longitudinal vein
Child terms with annotated genes: campaniform sensillum L3-2 of wing vein L3 (1)
